# ZNF410 (zinc finger protein 410)

Organism: Homo sapiens
Source: ChEA3 tissue library, adipose
Content: genes co-expressed with the factor in samples of this tissue

Co-expressed genes (300):
HSPA14, OBI1, RNF2, ERVK3-1, ANG, UCHL3, SMIM26, PRPF18, GS1-259H13.13, C3orf38, BBOF1, RP11-195F19.5, PARP16, SLC30A5, UBXN8, POLR1H, SERGEF, ZNF57, INTS12, RP11-453E17.3, RP4-777O23.3, TEN1, MDP1, RP11-206L10.8, EAF1,
COCH, OVCA2, VMA12, ZFP90, RP11-27I1.4, RP3-461F17.3, PKD1L3, PHF24, ZBTB32, C14orf93, EMG1, RP11-434D12.1, FTCDNL1, RFX4, IQCH, FAM91A1, PPP1R2, E2F4, ABHD16A, SYNJ2BP-COX16, TMEM191A, RIOX1, RP11-1221G12.2, ZNF550, PTCHD3P1,
GPN1, ZNF174, TSTD3P, TPTE2P5, C6orf47, PCBP2, CWC15, KIZ, ZNF267, MRPS31P4, RP11-111F5.5, SRP54-AS1, EIF2AK3, KDM8, CIMIP6, CH17-270A2.2, CHMP4A, EXO5, MISFA, YTHDF3, SCAMP1, MIPEPP3, MS4A15, ST3GAL1P1, PRIM2,
ALX3, STRIP1, CTD-2547E10.6, GPR61, TDH, LRRC7, RPL23AP1, TMEM258, AC010547.9, RP11-15H20.8, ERLEC1P1, SMIM2, CCDC192, RP11-50E11.2, RP11-505K9.4, SMIM10L2B, SRA1, AC005779.2, RPSAP41, RP11-369J21.13, LINC03124, RPL23AP53, RP11-74C1.2, H3P4, RP4-614O4.11,
AP003419.11, RP11-119J18.1, RP11-343C2.9, WASHC2FP, AC004381.8, VPS11, ACMSD, DUXAP8, RP13-512J5.1, RP11-96L14.7, HSFY2, OS9, POLDIP2, KCNC2, RFPL1, RP11-815J4.6, RP11-407P15.1, DASS-23B5.1, IFT70B, SMIM10L2A, IFITM4P, EIF2B2, SMURF2P1, RP11-145E5.5, ZNF705A,
ANKRD18CP, RP11-65B7.2, INHCAP, GRM5, ENPP7P4, RP11-77K12.5, RP11-303G3.6, LY6D, RP11-382B18.5, RP11-55J15.2, RP11-123K3.4, RP11-404P21.9, NUPR2, H2BP2, PFN1P3, RP11-213G2.1, HCG22, XX-FW81066F1.2, CALHM6, RPL7P42, FAM25A, CEP164P1, UGT2B17, NBPF5P, WASHC2EP,
RP11-84A14.6, CEACAM20, DEFB109B, RP11-1280N14.3, CTD-2313N18.7, SIGLEC22P, PFN1P6, PFN1P4, PPP1R2P1, GLUD1P6, UBE2L2, RP11-508N22.9, ACSM4, AC016582.2, FSTL5, ZCCHC12, C3orf85, GPR79P, AF001550.9, RP11-248C1.3, LRRC37A6P, CLCA4, PGBD4P3, AC144568.4, DPPA2P4,
SPINK7, AC007389.1, ALPI, OR8T1P, CYP4A26P, CPLX3, RP11-343C2.7, GJA9, CCDC150P1, RP11-15B24.3, RP11-613H2.1, SNX18P26, GLUD1P2, MRPL35P3, CSPG4P5, HNRNPA1P7, RP11-403I13.4, PARG, PARP4P3, LGALS9DP, RP11-403I13.9, UPK1A, FAM187B2P, AC092835.2, CTD-2285G11.1,
SPTLC1P1, BMS1P4, ANTXRLP1, RP11-231C14.6, SLC39A12, DEFB109D, PPIEL, CLVS2, FAM3D, LRRC37A15P, RP11-6B6.3, KCNK4, LYPD8, RP11-43F13.1, ZNF705EP, RP11-402G3.5, RP11-763B22.3, ENHO, NBEAP3, BRINP3, RP11-848G14.2, CALML3, RNASE7, RP11-23J9.6, KCNJ4,
RP1-37E16.12, RP3-465N24.5, XXBAC-BPG181B23.6, RP11-392E22.5, KRTAP5-2, MRPL46, RNY4P13, SI, RP11-193F5.4, RP11-848P1.9, LILRA4, DDN, RAB3A, RP11-586K12.13, RPS9P1, BMS1P7, CTC-295J13.3, RP11-204M4.2, CTD-2666L21.1, CHRM1, RP11-672F9.1, ANKRD62P1, TMEM238L, RP11-23J9.7, RP11-307N16.6,
RPL23AP64, FAM238A, LA16C-60H5.7, PDE4DIPP4, CDH9, RP11-1415C14.4, APOA4, NOL12, BP-2171C21.2, ABCB1, CDX1, RPS21P4, TRGV1, DEFB109A, RP11-113C12.4, SLC25A24P1, TMEM128, NDP, RP5-937E21.8, ACOT6, FAM25BP, CCL27, SERTM2, RP11-727A23.1, AGAP13P,
CYP4A27P, ZCCHC17, CTXN2, OR7E38P, RP11-454P7.3, LIAT1, CA7, AP005242.1, RP11-425L10.1, RP11-64D22.5, PTMAP4, ARSLP1, RP11-322E11.6, LCT, CFAP47, AC025263.3, MT1X, RP11-1223D19.2, PRSS51, RP11-157L3.6, RP11-506K19.1, ATE1OSP, RAB40AL, RP11-403P17.5, RP11-433C9.3
